Membrane Trafficking
Homo sapiens, Harmonizome dataset Reactome Pathways 2014

Link: http://www.reactome.org/PathwayBrowser/#/R-HSA-199991
Set type: pathway

Genes (190):
AKT1, AKT2, AP1B1, AP1G1, AP1M1, AP1M2, AP1S1, AP1S2, AP1S3, AP2M1, AP3B1, AP3S1, AP4B1, AP4E1, ARCN1, ARF1, ARFGAP1, ARRB1, ASPSCR1, BLOC1S1, BLOC1S3, BLOC1S4, BLOC1S6, C2CD5, CALM1,
CHMP2A, CHMP2B, CHMP3, CHMP4A, CHMP4B, CHMP4C, CHMP5, CHMP6, CHMP7, CLINT1, CLTA, CLTB, CLTC, CLTCL1, COPA, COPB1, COPB2, COPE, COPG1, COPZ1, CPD, CTSZ, DAB2, DNAJC6, DNASE2,
DNM1, DNM2, DTNBP1, EXOC1, EXOC2, EXOC3, EXOC4, EXOC5, EXOC6, EXOC7, EXOC8, FTH1, FTL, GAK, GBF1, GJA1, GJA10, GJA3, GJA4, GJA5, GJA8, GJA9, GJB1, GJB2, GJB3,
GJB4, GJB5, GJB6, GJB7, GJC1, GJC2, GJD2, GJD3, GJD4, GNS, HGS, HIP1R, HSPA8, IGF2R, KIF3A, KIF3B, KIFAP3, LNPEP, M6PR, MYH1, MYH13, MYH15, MYH2, MYH3, MYH4,
MYH6, MYH7, MYH7B, MYH8, MYO1C, MYO5A, MYO6, NAPA, NECAP1, OCRL, PICALM, PIK3C2A, PREB, PRKAA2, PRKAB1, PRKAB2, PRKAG1, PRKAG2, PRKAG3, PUM1, RAB10, RAB11A, RAB13, RAB14, RAB4A,
RAB5C, RAB8A, RAC1, RALA, RALGAPA2, RALGAPB, RHOQ, RPS27A, SAR1B, SEC13, SEC23A, SEC24A, SEC24B, SEC24C, SEC24D, SEC31A, SFN, SH3D19, SH3GL2, SLC2A4, SNAP23, SNAPIN, SNF8, SNX2, SNX5,
SNX9, SORT1, SRC, STAM, STAM2, STX4, STXBP3, TBC1D1, TBC1D4, TBC1D8B, TFRC, TGOLN2, TJP1, TPD52, TPD52L1, TSG101, TXNDC5, UBA52, UBB, UBC, VAMP2, VAMP7, VAMP8, VPS25, VPS28,
VPS36, VPS37A, VPS37B, VPS37C, VPS37D, VPS4A, VPS4B, VTA1, YIPF6, YWHAB, YWHAE, YWHAG, YWHAH, YWHAQ, YWHAZ
